# vitiligo

Organism: Homo sapiens
Source: Harmonizome dataset GAD Gene-Disease Associations
Set type: disease
Association: gene-disease associations curated from genetic association studies
Measurement: genetic association by data aggregation from genome-wide association and other genetic association studies

A disorder consisting of areas of macular depigmentation, commonly on extensor aspects of extremities, on the face or neck, and in skin folds. Age of onset is often in young adulthood and the condition tends to progress gradually with lesions enlarging and extending until a quiescent state is reached. (Experimental Factor Ontology, EFO_0004208)

Genes (72):
- ACE (angiotensin I converting enzyme)
- AIRE (autoimmune regulator)
- ATP8B1 (ATPase phospholipid transporting 8B1)
- BTNL2 (butyrophilin like 2)
- C1QTNF6 (C1q and TNF related 6)
- CAT (catalase)
- CCR5 (C-C motif chemokine receptor 5)
- CCR6 (C-C motif chemokine receptor 6)
- CD4 (CD4 molecule)
- CEP43 (centrosomal protein 43)
- CLEC11A (C-type lectin domain containing 11A)
- COMT (catechol-O-methyltransferase)
- CORO2A (coronin 2A)
- CTLA4 (cytotoxic T-lymphocyte associated protein 4)
- DDR1 (discoidin domain receptor tyrosine kinase 1)
- EDN1 (endothelin 1)
- ESR1 (estrogen receptor 1)
- FAS (Fas cell surface death receptor)
- FASLG (Fas ligand)
- FBXO11 (F-box protein 11)
- FOXD3 (forkhead box D3)
- FOXP1 (forkhead box P1)
- FOXP3 (forkhead box P3)
- GSTM1 (glutathione S-transferase mu 1)
- GSTP1 (glutathione S-transferase pi 1)
- GSTT1 (glutathione S-transferase theta 1)
- GZMB (granzyme B)
- HCG9 (HLA complex group 9)
- HGF (hepatocyte growth factor)
- HLA-A (major histocompatibility complex, class I, A)
- HLA-B (major histocompatibility complex, class I, B)
- HLA-DRB1 (major histocompatibility complex, class II, DR beta 1)
- HUNK (hormonally up-regulated Neu-associated kinase)
- ICA1 (islet cell autoantigen 1)
- IFNG (interferon gamma)
- IL10 (interleukin 10)
- IL1RN (interleukin 1 receptor antagonist)
- IL2RA (interleukin 2 receptor subunit alpha)
- IL4 (interleukin 4)
- KCNK12 (potassium two pore domain channel subfamily K member 12)
- KIT (KIT proto-oncogene, receptor tyrosine kinase)
- KITLG (KIT ligand)
- LPP (LIM domain containing preferred translocation partner in lipoma)
- MBL2 (mannose binding lectin 2)
- MC1R (melanocortin 1 receptor)
- MPO (myeloperoxidase)
- MYG1 (MYG1 exonuclease)
- NFE2L2 (NFE2 like bZIP transcription factor 2)
- NLRP1 (NLR family pyrin domain containing 1)
- NUDT6 (nudix hydrolase 6)
- PDE10A (phosphodiesterase 10A)
- PDGFRA (platelet derived growth factor receptor alpha)
- PSMB8 (proteasome 20S subunit beta 8)
- PTGS2 (prostaglandin-endoperoxide synthase 2)
- PTPN22 (protein tyrosine phosphatase non-receptor type 22)
- RAB5B (RAB5B, member RAS oncogene family)
- RERE (arginine-glutamic acid dipeptide repeats)
- RNASET2 (ribonuclease T2)
- SLC44A4 (solute carrier family 44 member 4)
- SMOC2 (SPARC related modular calcium binding 2)
- STAT4 (signal transducer and activator of transcription 4)
- TAP1 (transporter 1, ATP binding cassette subfamily B member)
- TGFBR2 (transforming growth factor beta receptor 2)
- TNF (tumor necrosis factor)
- TSLP (thymic stromal lymphopoietin)
- TXNDC5 (thioredoxin domain containing 5)
- TYR (tyrosinase)
- UBASH3A (ubiquitin associated and SH3 domain containing A)
- UVRAG (UV radiation resistance associated)
- VDR (vitamin D receptor)
- XBP1 (X-box binding protein 1)
- ZMIZ1 (zinc finger MIZ-type containing 1)
